SARS-COV-2-S3-6-UP NSC319726
Homo sapiens, Enrichr library Enrichr Users Contributed Lists 2020

Set type: gene lists contributed by users
Resource: https://maayanlab.cloud/Enrichr

Up-regulated or higher (35):
- JUN (Jun proto-oncogene, AP-1 transcription factor subunit)
- SERTAD2 (SERTA domain containing 2)
- MXD1 (MAX dimerization protein 1)
- PIGA (phosphatidylinositol glycan anchor biosynthesis class A)
- GPCPD1 (glycerophosphocholine phosphodiesterase 1)
- CHIC2 (cysteine rich hydrophobic domain 2)
- DDIT3 (DNA damage inducible transcript 3)
- RPL22L1 (ribosomal protein L22 like 1)
- BHLHE40 (basic helix-loop-helix family member e40)
- BHLHE41 (basic helix-loop-helix family member e41)
- RLF (RLF zinc finger)
- BIRC3 (baculoviral IAP repeat containing 3)
- EFNA3 (ephrin A3)
- ATF3 (activating transcription factor 3)
- GADD45A (growth arrest and DNA damage inducible alpha)
- HES1 (hes family bHLH transcription factor 1)
- PPP1R15A (protein phosphatase 1 regulatory subunit 15A)
- ARC (activity regulated cytoskeleton associated protein)
- KLF10 (KLF transcription factor 10)
- NPTX1 (neuronal pentraxin 1)
- ARRDC3 (arrestin domain containing 3)
- BTG1 (BTG anti-proliferation factor 1)
- ZNFX1 (zinc finger NFX1-type containing 1)
- KLF11 (KLF transcription factor 11)
- NFIL3 (nuclear factor, interleukin 3 regulated)
- CEBPB (CCAAT enhancer binding protein beta)
- OTUD1 (OTU deubiquitinase 1)
- KLF4 (KLF transcription factor 4)
- PTGS2 (prostaglandin-endoperoxide synthase 2)
- RNF19B (ring finger protein 19B)
- CREBRF (CREB3 regulatory factor)
- FOSB (FosB proto-oncogene, AP-1 transcription factor subunit)
- FOS (Fos proto-oncogene, AP-1 transcription factor subunit)
- ZNF654 (zinc finger protein 654)
- MAFF (MAF bZIP transcription factor F)
